# PMC6594416 F2

Organism: Homo sapiens
Source: Enrichr library PFOCR Pathways 2023
Set type: genes read from a pathway figure of a published paper
Resource: https://pfocr.wikipathways.org/

Genes (15):
ATG10 ATG101 ATG12 ATG13 ATG14 ATG5 ATG7 BCL2 FADD MLKL MTOR RIPK1 RIPK3 TLR4 ULK1

Study: PMC6594416
